# retinal rod cell development

Organism: Homo sapiens
Source: Harmonizome dataset GO Biological Process Annotations 2025
Set type: biological process
Association: gene-biological process associations from curated gene annotations
Measurement: association by literature curation

Development of a rod cell, one of the sensory cells in the eye that reacts to the presence of light. Rod cells contain the photopigment rhodopsin or porphyropsin and are responsible for vision in dim light. (Gene Ontology, GO_0046548)

Genes (8):
BBS4, MAPRE2, NRL, RORB, RPGRIP1, RPGRIP1L, SAMD11, SAMD7

Link: http://amigo.geneontology.org/amigo/term/GO:0046548
